GATA4 (AT3G60530)
Arabidopsis thaliana, AGRIS AtRegNet

DAP-seq targets, PMID 27203113 (1359):
AAC1, AAE5, AAT1, ABCB19, ABCG19, ABCG31, ABCI21, ABF1, ABI1, ACA3, ACBP4, ACD32.1, ACP2, ACP3, ACT2, ACT7, ACT8, ADF1, ADF2, ADF3, ADF4, ADK, ADK2, ADL6, ADS2,
AFB2, AFB3, AGD6, AGD7, AGG2, AGL62, AGL8, AGP7, AGP9, AL3, AME3, ANNAT1, AOC3, AP19, APP1, APX1, APY1, APY2, ARA4, ARF1, ARF11, ARF1A1C, ARF3, ARFA1E, ARFC1,
ARI6, ARPC3, ARR15, ASY1, AT1G01230, AT1G01800, AT1G03010, AT1G03350, AT1G03670, AT1G04000, AT1G04040, AT1G04540, AT1G04700, AT1G05720, AT1G05785, AT1G05805, AT1G05990, AT1G06470, AT1G06515, AT1G07400, AT1G07470, AT1G07920, AT1G09130, AT1G09200, AT1G09280,
AT1G09400, AT1G10150, AT1G10280, AT1G10300, AT1G10410, AT1G11440, AT1G11560, AT1G11620, AT1G11860, AT1G13390, AT1G13880, AT1G14060, AT1G14240, AT1G14330, AT1G14650, AT1G15920, AT1G16740, AT1G16840, AT1G16858, AT1G16860, AT1G17160, AT1G17410, AT1G18160, AT1G18210, AT1G19397,
AT1G19710, AT1G20110, AT1G20460, AT1G20670, AT1G20790, AT1G20795, AT1G20800, AT1G20950, AT1G20970, AT1G21740, AT1G22040, AT1G22060, AT1G22790, AT1G23230, AT1G25480, AT1G26580, AT1G27330, AT1G27420, AT1G27700, AT1G29310, AT1G29790, AT1G30890, AT1G31730, AT1G31790, AT1G31900,
AT1G32225, AT1G32250, AT1G32690, AT1G33120, AT1G33230, AT1G33750, AT1G33785, AT1G34020, AT1G34041, AT1G34340, AT1G34420, AT1G35270, AT1G35430, AT1G35560, AT1G35890, AT1G36050, AT1G36730, AT1G36732, AT1G41797, AT1G41798, AT1G42220, AT1G42430, AT1G42500, AT1G43060, AT1G43270,
AT1G43690, AT1G44020, AT1G45163, AT1G45165, AT1G45207, AT1G45688, AT1G46552, AT1G47640, AT1G47940, AT1G48230, AT1G48800, AT1G49360, AT1G50410, AT1G50580, AT1G50670, AT1G51160, AT1G51400, AT1G51650, AT1G51980, AT1G52360, AT1G52640, AT1G52780, AT1G52910, AT1G53290, AT1G53660,
AT1G54410, AT1G54520, AT1G55840, AT1G56060, AT1G56220, AT1G56720, AT1G57590, AT1G57620, AT1G59960, AT1G60070, AT1G61170, AT1G61450, AT1G61730, AT1G61770, AT1G61790, AT1G61860, AT1G62020, AT1G62820, AT1G63010, AT1G63740, AT1G63840, AT1G63855, AT1G63860, AT1G63880, AT1G64628,
AT1G64650, AT1G65985, AT1G66070, AT1G66260, AT1G66290, AT1G66450, AT1G66890, AT1G67270, AT1G67340, AT1G67760, AT1G67880, AT1G67930, AT1G68220, AT1G68490, AT1G69030, AT1G69543, AT1G69760, AT1G69910, AT1G69950, AT1G69980, AT1G70010, AT1G70190, AT1G70770, AT1G71070, AT1G71410,
AT1G71940, AT1G72020, AT1G72180, AT1G72220, AT1G72790, AT1G72820, AT1G73430, AT1G73610, AT1G74510, AT1G74780, AT1G76185, AT1G76600, AT1G76640, AT1G76660, AT1G76670, AT1G76920, AT1G77500, AT1G77770, AT1G78040, AT1G79660, AT1G79990, AT1G80120, AT1G80290, AT2G01023, AT2G01100,
AT2G01560, AT2G01710, AT2G02400, AT2G02870, AT2G02960, AT2G03470, AT2G03930, AT2G04080, AT2G04490, AT2G04540, AT2G04845, AT2G05700, AT2G05765, AT2G05950, AT2G06040, AT2G06290, AT2G06400, AT2G06860, AT2G07000, AT2G07520, AT2G07742, AT2G07806, AT2G07880, AT2G08986, AT2G09795,
AT2G10120, AT2G10253, AT2G10921, AT2G11110, AT2G11240, AT2G11530, AT2G11570, AT2G11983, AT2G12066, AT2G12385, AT2G12390, AT2G12410, AT2G12420, AT2G12461, AT2G12505, AT2G12510, AT2G12530, AT2G12540, AT2G12720, AT2G13320, AT2G13335, AT2G14255, AT2G14835, AT2G14878, AT2G15017,
AT2G15042, AT2G15240, AT2G15810, AT2G15900, AT2G16405, AT2G16510, AT2G16630, AT2G17070, AT2G17115, AT2G17705, AT2G17850, AT2G18110, AT2G18490, AT2G18840, AT2G19180, AT2G19390, AT2G19572, AT2G20480, AT2G21160, AT2G21390, AT2G21460, AT2G22070, AT2G22482, AT2G22720, AT2G22900,
AT2G23210, AT2G23330, AT2G23755, AT2G23790, AT2G24170, AT2G24615, AT2G24760, AT2G25250, AT2G27420, AT2G27580, AT2G27950, AT2G28060, AT2G28085, AT2G28370, AT2G29020, AT2G29660, AT2G30050, AT2G30120, AT2G30620, AT2G31370, AT2G31670, AT2G32070, AT2G32310, AT2G32380, AT2G32795,
AT2G32840, AT2G33320, AT2G33950, AT2G33960, AT2G34050, AT2G34250, AT2G35490, AT2G35658, AT2G36300, AT2G36650, AT2G37200, AT2G37520, AT2G38090, AT2G39860, AT2G39960, AT2G40070, AT2G40130, AT2G40280, AT2G40620, AT2G41360, AT2G41440, AT2G41570, AT2G41800, AT2G41810, AT2G42780,
AT2G42955, AT2G43540, AT2G43610, AT2G44060, AT2G44310, AT2G44430, AT2G44660, AT2G44670, AT2G44925, AT2G46560, AT3G01170, AT3G02070, AT3G02630, AT3G02930, AT3G03550, AT3G03870, AT3G04860, AT3G05100, AT3G05280, AT3G06240, AT3G06868, AT3G07320, AT3G07790, AT3G07810, AT3G08530,
AT3G08630, AT3G08670, AT3G09030, AT3G10350, AT3G10470, AT3G11830, AT3G11880, AT3G12390, AT3G13062, AT3G13275, AT3G14395, AT3G14670, AT3G14800, AT3G15350, AT3G15480, AT3G15530, AT3G15980, AT3G16020, AT3G16760, AT3G17100, AT3G17190, AT3G17430, AT3G17900, AT3G18790, AT3G18960,
AT3G19520, AT3G20510, AT3G23175, AT3G23370, AT3G23690, AT3G24005, AT3G25210, AT3G25510, AT3G25610, AT3G25719, AT3G26510, AT3G26670, AT3G27230, AT3G27290, AT3G27330, AT3G27640, AT3G27883, AT3G27900, AT3G28140, AT3G28430, AT3G28500, AT3G28715, AT3G28780, AT3G28918, AT3G28923,
AT3G29075, AT3G29185, AT3G29265, AT3G29600, AT3G29633, AT3G30170, AT3G30214, AT3G30393, AT3G30456, AT3G31945, AT3G33035, AT3G33055, AT3G33058, AT3G41761, AT3G41768, AT3G41979, AT3G42050, AT3G42475, AT3G42646, AT3G42680, AT3G42922, AT3G43110, AT3G43240, AT3G43352, AT3G43530,
AT3G43740, AT3G43840, AT3G43867, AT3G44430, AT3G44713, AT3G45095, AT3G45260, AT3G45410, AT3G45630, AT3G45950, AT3G46600, AT3G46850, AT3G46990, AT3G47230, AT3G48344, AT3G49055, AT3G49310, AT3G49601, AT3G49720, AT3G49790, AT3G50120, AT3G50337, AT3G50550, AT3G50690, AT3G51180,
AT3G51250, AT3G51470, AT3G52105, AT3G52330, AT3G52630, AT3G52760, AT3G53470, AT3G53490, AT3G53810, AT3G54400, AT3G54680, AT3G55410, AT3G56590, AT3G56730, AT3G56870, AT3G57340, AT3G57785, AT3G57980, AT3G58220, AT3G58540, AT3G58640, AT3G59130, AT3G59440, AT3G60080, AT3G60200,
AT3G60440, AT3G60450, AT3G60480, AT3G60750, AT3G60965, AT3G61020, AT3G61180, AT3G61898, AT3G62060, AT3G62370, AT3G62400, AT3G62422, AT3G62630, AT3G63070, AT4G00525, AT4G01200, AT4G01400, AT4G01650, AT4G02030, AT4G02480, AT4G02540, AT4G02620, AT4G02720, AT4G02750, AT4G03090,
AT4G03100, AT4G03580, AT4G03635, AT4G03750, AT4G03850, AT4G04170, AT4G04190, AT4G04660, AT4G05280, AT4G05300, AT4G05360, AT4G05505, AT4G05595, AT4G06477, AT4G06483, AT4G06491, AT4G06495, AT4G06496, AT4G06497, AT4G06570, AT4G06596, AT4G06672, AT4G06700, AT4G07760, AT4G07786,
AT4G07810, AT4G07946, AT4G07967, AT4G08130, AT4G08520, AT4G08598, AT4G08760, AT4G08765, AT4G09190, AT4G10460, AT4G11300, AT4G11540, AT4G12640, AT4G12650, AT4G12810, AT4G12850, AT4G12930, AT4G12940, AT4G13110, AT4G13720, AT4G14135, AT4G14270, AT4G14490, AT4G14548, AT4G14805,
AT4G15670, AT4G15790, AT4G16710, AT4G18060, AT4G19080, AT4G19530, AT4G20290, AT4G20880, AT4G21950, AT4G22235, AT4G22610, AT4G22810, AT4G23885, AT4G24370, AT4G24920, AT4G25670, AT4G25672, AT4G26540, AT4G26630, AT4G26650, AT4G27350, AT4G27720, AT4G27840, AT4G28310, AT4G29120,
AT4G29690, AT4G29735, AT4G30170, AT4G30460, AT4G30620, AT4G30872, AT4G30880, AT4G31420, AT4G31480, AT4G31490, AT4G32020, AT4G32030, AT4G32285, AT4G33760, AT4G34215, AT4G34450, AT4G34790, AT4G35200, AT4G35380, AT4G35510, AT4G35785, AT4G35940, AT4G36420, AT4G36640, AT4G36648,
AT4G38200, AT4G38340, AT4G38932, AT4G39050, AT4G39170, AT4G40042, AT5G01420, AT5G01710, AT5G01712, AT5G03050, AT5G03377, AT5G03490, AT5G04390, AT5G04670, AT5G05010, AT5G05750, AT5G06520, AT5G06930, AT5G07505, AT5G07572, AT5G09443, AT5G09445, AT5G09450, AT5G09620, AT5G09850,
AT5G10340, AT5G10630, AT5G11000, AT5G11560, AT5G12850, AT5G12950, AT5G13100, AT5G13225, AT5G13770, AT5G14030, AT5G14430, AT5G15050, AT5G15260, AT5G16110, AT5G16200, AT5G16300, AT5G16680, AT5G17160, AT5G17190, AT5G17600, AT5G17680, AT5G17910, AT5G18460, AT5G18650, AT5G19485,
AT5G20100, AT5G20610, AT5G20885, AT5G22070, AT5G22760, AT5G23240, AT5G23390, AT5G24318, AT5G24480, AT5G24710, AT5G24915, AT5G25100, AT5G25210, AT5G25280, AT5G25290, AT5G26270, AT5G26600, AT5G26640, AT5G26830, AT5G27160, AT5G27230, AT5G27280, AT5G27490, AT5G27920, AT5G27950,
AT5G27967, AT5G28040, AT5G28100, AT5G28145, AT5G28150, AT5G28165, AT5G28464, AT5G28523, AT5G28625, AT5G28824, AT5G28870, AT5G29550, AT5G29577, AT5G31804, AT5G31873, AT5G32481, AT5G32540, AT5G32975, AT5G33398, AT5G35120, AT5G35160, AT5G35740, AT5G35926, AT5G36185, AT5G36290,
AT5G37010, AT5G37480, AT5G37730, AT5G37930, AT5G38212, AT5G39250, AT5G39570, AT5G40190, AT5G40450, AT5G40510, AT5G41140, AT5G41330, AT5G41760, AT5G41810, AT5G41835, AT5G41950, AT5G42010, AT5G42090, AT5G42150, AT5G42440, AT5G42470, AT5G42530, AT5G42860, AT5G43020, AT5G43460,
AT5G43670, AT5G43950, AT5G44050, AT5G44418, AT5G44585, AT5G45030, AT5G45240, AT5G45290, AT5G45560, AT5G46090, AT5G46230, AT5G46600, AT5G46630, AT5G47150, AT5G47390, AT5G47480, AT5G47940, AT5G48205, AT5G48412, AT5G48480, AT5G48710, AT5G49280, AT5G49665, AT5G49945, AT5G50340,
AT5G50420, AT5G51180, AT5G51400, AT5G51570, AT5G51790, AT5G52180, AT5G52430, AT5G52550, AT5G52552, AT5G52990, AT5G53140, AT5G53340, AT5G53480, AT5G53570, AT5G54050, AT5G54480, AT5G54760, AT5G54830, AT5G54970, AT5G55790, AT5G55830, AT5G55893, AT5G56040, AT5G56050, AT5G56240,
AT5G56747, AT5G56980, AT5G57100, AT5G57460, AT5G58000, AT5G58030, AT5G59050, AT5G59450, AT5G59480, AT5G59732, AT5G59945, AT5G60140, AT5G60460, AT5G60570, AT5G60820, AT5G60930, AT5G61620, AT5G61660, AT5G61920, AT5G61970, AT5G63130, AT5G63520, AT5G64130, AT5G64150, AT5G64270,
AT5G64572, AT5G65910, AT5G66440, AT5G66558, AT5G66560, AT5G66930, ATB' DELTA, ATBET12, ATCES1, ATDAD1, ATERDJ2B, ATG8H, ATGRIP, ATI2, ATK5, ATMDAR2, ATMS1, ATRER1C1, ATX1, ATXR6, AVA-P2, AVP1, AXS1, AXS2, B ALPHA,
BEH2, BES1, BGAL1, BGLU11, BGLU21, BGLU22, BGLU24, BIP1, BIP2, BLOS2, BPC1, BPC2, BRG1, BS14A, BT5, BZIP28, BZIP53, c-NAD-MDH1, c-NAD-MDH2, CAD1, CAF1b, CAM3, CAM4, CAS1, CAT3,
CB5-D, CB5-E, CBL8, CCD7, CCR1, CCR3, CCX4, CDC45, CDC48, CDC6, CDF3, CDT1A, CEF, CESA1, CESA5, CESA6, CEST, CEV1, CHB3, CHX10, CINV1, CIPK15, CIPK5, CLC-F, CLC2,
CML23, CMPG2, CMT3, CNX2, COL3, COL4, CP1, CPA, CPK2, CPN20, CPR1, CRK2, CSI1, CSLC5, CSLD3, CXE20, CXXS1, CYC1BAT, CYCA1;1, CYCB1;4, CYCD3;1, CYCD4;1, CYP51G1, CYP702A7P, CYP706A5,
CYP71B6, CYP79A4P, CYP81F3, CYP97B3, CYTC-1, DAR2, DCI1, DET1, DFO, DIN9, DL1C, DMC1, DOF2, DPD1, DRH1, DRT100, DSEL, DUT1, EB1C, EBF1, ECA1, ECT2, ECT5, EDA10, EDS5,
EHD1, EICBP.B, EID1, EIN4, EMB1075, EMB2756, EMB2761, EMB3012, EMB3119, EMB3135, EMP1, ENODL19, EPC1, ERD15, ERF1-1, ERF4, ERF6, ERS1, ETFQO, EXO70H4, EYE, FBA8, FBL17, FBR12, FDM3,
FIP2, FKBP15-1, FLA7, FMO GS-OX5, FRA3, FTRA1, FUM2, FUT13, FWA, FZR2, GA2, GALS3, GAPB, GAPC1, GAPC2, GASA4, GATA15, GATA17, GAUT14, GDH2, GDI2, GDPD2, GDU5, GEM, GGP3,
GGPS1, GHS1, GlcNAc1pUT1, GlcNAc1pUT2, GLTP1, GNA1, GONST4, GPX6, GRF2, GRF3, GSTF10, GSTU13, GTE2, GTE7, GTL1, GUT15, GXM2, HAP13, HAT3, HDG3, HEB1, HMGB4, HMGS, HO3, HSBP,
HSC70-1, HSD3, HSFA7A, HSFB4, HSL2, HSP91, HSPRO2, HTA11, HY5, IAMT1, ICK6, IDD16, IMPA-4, IPK2BETA, IQD30, IWS1, J3, JAL34, JMJ18, KEA6, KINESIN-13A, KIS, KLCR1, KMS1, KUP5,
LAG1, LBD37, LBD38, LCB1, LETM1, LEW3, LGO, LHT2, LIP1, LOG1, LOG7, LOG8, LOS2, LSP1, LURP1, MAP3KA, MAP70-1, MAPKKK17, MAPKKK5, MAT3, MCC1, MCM10, MDAR1, MEE53, MEE55,
MIF3, Mik, MIR158a, MIR168a, MIR169i, MIR172d, MIR319a, MIR403, MKK5, MLO14, MMZ1, MNS2, MOB1-like, MS2, MSL4, MSS3, MTHFR1, mtLPD2, MTO3, MUM4, MUR1, MYA2, MYB109, MYB117, MYB70,
MYB89, NAC015, NBS1, NCED4, NF-YB13, NFXL2, NHX1, NIT2, NLM1, NMT1, NPSN11, NPX1, NRPB3, NRT1.8, NST1, NUDT11, OPCL1, ORA47, ORP2A, ORP2B, ORP4C, OTP82, OXP1, OZF1, p24beta2,
P4H2, PAP11, PAP2, PAP26, PCL1, PD1, PDF2, PDIL1-1, PDIL5-2, PEN2, PFK5, PFK7, PFN2, PGL5, PGM2, PGM3, PHE1, PHT3;1, PHYC, PI, PI4K GAMMA 7, PK1, PKS2, PLL4, PLP8,
PME1, PMM, PMR6, PP2-A11, PP2A, PP2A-4, PPCK1, PPI1, PPR336, PR5, PRF1, PUB22, PUB26, PUB29, PUB39, PYR6, QUA1, RAB1A, RAB6A, RABA1c, RABA2b, RABA4a, RABC2A, RABE1c, RABG3A,
RABG3d, RABH1c, RABH1e, RAN3, RAP2.4, RBL, RBP47B, RDUF1, RDUF2, RGP1, RGP5, RGTA1, RHA3A, RHC2A, RHD3, RHM1, RHM3, RIC7, RLP51, RLP57, RLP7, RMF, RNR2A, RPA, RPA70D,
RPL18, RPL23AB, RR1, RR12, RS31a, RS40, RSW10, RSZ22, RTFL12, RTFL8, RTNLB3, SAB, SADHU5-1, SAM-2, SAM1, SAP5, SBP1, SCAMP3, SCPL32, SDH2-1, SEC61 BETA, SEP1, SEP2, SERK4, SETH3,
SETH6, SGB1, SGR5, SHM4, SHOT1, SIP1;2, SIRANBP, SK4, SKIP4, SKP1, SLD1, SLOMO, SMT1, SMT2, SMT3, SOS5, SOUL-1, SP1L3, SPL14, SPR1, SQE2, SRO5, STT3A, SUB1, SUC2,
SUO, SUP, SUT2, SUVH1, TBL1, TBL13, TBL16, TBL18, TCP5, TCP8, TCTP, TET7, TFIIIA, THO1, TIC21, TLP1, TMN1, TMT1, TOM20-3, TPPD, TPX1, TRFL1, TRFL3, TRFL7, TRM26,
TRN1, TRP1, TRX1, TT2, TUA2, TUA3, TUA4, TUA6, TUB1, TUB4, TUB6, Tudor1, Tudor2, UBC10, UBC20, UBP8, UBQ1, UBQ10, UBQ11, UBQ14, UDG4, UGD2, UGD3, UGP1, UGT73B3,
UMAMIT30, URED, UTR6, UXS1, UXS3, VAG2, VAMP721, VAP27-1, VDAC1, VDD, VFB1, VHA-A, VIP3, VLN3, VMA10, VPS24.1, VPS28-2, VTI1B, WAVH1, WAVH2, WLIM2b, WNK10, WPP2, WRKY36, WRKY7,
XBCP3, XEG113, XIP1, XTH16, XXT3, XXT5, XYL4, YSL7, ZFP5
